Sin3-type complex
Mus musculus, Gene Ontology annotations

Any of a number of evolutionarily conserved histone deacetylase complexes (HDACs) containing a core consisting of a paired amphipathic helix motif protein (e.g. Sin3p in S. cerevisiae, Pst1 in S. pombe or Sin3A in mammals) at least one class I histone deacetylase (e.g. Rpd3p in S. cerevisiae, Clr6 in S. pombe, or HDAC1 and HDAC2 in mammals), and at least one WD40 repeat protein (e.g. Ume1p in S. cerevisiae, Prw1 in S. pombe, or RbAp46 and RbAp48 in mammals). These complexes also contain a variable number of other proteins that direct histone binding, DNA binding, or add other functionality to the complex.

Identifier: GO:0070822
Parent terms: is a histone deacetylase complex; part of nuclear chromosome; part of chromatin
Aspect: cellular component
Evidence codes: IBA biological aspect of ancestor; IDA direct assay; IEA electronic annotation; ISO sequence orthology; ISS sequence or structural similarity; NAS non-traceable author statement

Genes annotated directly (22):
- Ogt (O-linked N-acetylglucosamine (GlcNAc) transferase (UDP-N-acetylglucosamine:polypeptide-N-acetylglucosaminyl transferase)): part of, NAS PMID:28554894
- Sap130 (Sin3A associated protein 130): part of, NAS PMID:28554894; IBA
- Arid4b (AT-rich interaction domain 4B): part of, NAS PMID:28554894
- Arid4a (AT-rich interaction domain 4A): part of, NAS PMID:28554894
- Csnk2a1 (casein kinase 2, alpha 1 polypeptide): part of, ISO
- Sin3a (SIN3 transcription regulator family member A): part of, NAS PMID:28554894; IBA; IEA; ISO
- Sap30l (SAP30-like): part of, NAS PMID:28554894
- Phf12 (PHD finger protein 12): part of, IBA; IEA; ISO PMID:11390640
- Hdac2 (histone deacetylase 2): part of, NAS PMID:28554894; ISO
- Rbbp7 (retinoblastoma binding protein 7, chromatin remodeling factor): part of, NAS PMID:28554894
- Brms1 (breast cancer metastasis-suppressor 1): part of, NAS PMID:28554894; IBA
- Ing2 (inhibitor of growth family, member 2): part of, NAS PMID:28554894; ISS; IBA; IEA; 1 more
- Sap30 (Sin3A associated protein 30): part of, NAS PMID:28554894; ISO PMID:9702189
- Hdac1 (histone deacetylase 1): part of, NAS PMID:28554894; IEA; ISO
- Ing1 (inhibitor of growth family, member 1): part of, NAS PMID:28554894; IBA
- Suds3 (suppressor of defective silencing 3 homolog (S. cerevisiae)): part of, IDA PMID:11909966; NAS PMID:28554894; IBA
- Morf4l1 (mortality factor 4 like 1): part of, ISS; IEA; ISO
- Sinhcaf (SIN3-HDAC complex associated factor): part of, NAS PMID:28554894; ISS; IBA; IEA; 1 more
- Tet1 (tet methylcytosine dioxygenase 1): part of, NAS PMID:28554894
- Brms1l (breast cancer metastasis-suppressor 1-like): part of, NAS PMID:28554894; IBA
- Sin3b (transcriptional regulator, SIN3B (yeast)): part of, NAS PMID:28554894; IBA
- Rbbp4 (retinoblastoma binding protein 4, chromatin remodeling factor): part of, NAS PMID:28554894
